Disease: nasal type extranodal NK/T-cell lymphoma
Species: Mus musculus
Database: Alliance of Genome Resources disease annotations
Description: A mature T-cell and NK-cell lymphoma that is characterized by an often angiocentric and angiodestructive cellular infiltrate composed of EBV positive NK/T cells.
Identifier: DOID:0080797
Synonyms: extranodal NK-T-cell lymphoma; Extranodal NK T Cell Lymphoma, Nasal; Extranodal NK T Cell Lymphoma, Nasal and Nasal Type; Extranodal NK-T-Cell Lymphomas
Parent terms: is a mature T-cell and NK-cell lymphoma; is a T-cell non-Hodgkin lymphoma; is a nasal cavity cancer
Evidence codes: IEA electronic annotation

Associated genes (7):
- Abcb1a (ATP-binding cassette, sub-family B member 1A): marker via orthology, IEA based on ABCB1 (Hsa)
- Abcb1b (ATP-binding cassette, sub-family B member 1B): marker via orthology, IEA based on ABCB1 (Hsa)
- Cd274 (CD274 antigen): marker via orthology, IEA based on CD274 (Hsa)
- Fas (Fas cell surface death receptor): implicated via orthology, IEA based on FAS (Hsa)
- Gpx3 (glutathione peroxidase 3): marker via orthology, IEA based on GPX3 (Hsa)
- Prdm1 (PR domain containing 1, with ZNF domain): marker via orthology, IEA based on PRDM1 (Hsa)
- Stat3 (signal transducer and activator of transcription 3): marker via orthology, IEA based on STAT3 (Hsa)
